Disease: craniofacial dysmorphism, skeletal anomalies, and impaired intellectual development syndrome 2
Species: Homo sapiens
Database: Alliance of Genome Resources disease annotations
Description: A craniofacial dysmorphism, skeletal anomalies, and mental retardation syndrome that is characterized by flat face, low-set ears, and cleft lip and palate, as well as costovertebral anomalies including bifid and fused ribs, vertebral segmentation defects, and scoliosis. Intellectual delay can be severe, with absent speech and that has material basis in homozygous mutation in the RAB5IF gene on chromosome 20q11.
Identifier: DOID:0081125
Synonyms: CFSMR2
Parent terms: is a craniofacial dysmorphism, skeletal anomalies, and mental retardation syndrome
Evidence codes: IAGP association of genotype and phenotype

Associated genes (1):
- RAB5IF (RAB5 interacting factor): implicated, IAGP
